Organism: Homo sapiens
Source: Probes & Drugs

Targets (4):
- HTR2A (5-hydroxytryptamine receptor 2A): biochemical pActivity 8.24
- REP: biochemical pActivity 5.3
- DRD1 (dopamine receptor D1): biochemical pActivity 5.68
- HTR1A (5-hydroxytryptamine receptor 1A): biochemical pActivity 5.96

Compound: CINANSERIN
